Organism: Homo sapiens
Source: MSigDB 2026.2.Hs, GO biological process

Members (5):
TPH1, DDC, ASMT, TPH2, AANAT

Gene list: GOBP_INDOLE_CONTAINING_COMPOUND_BIOSYNTHETIC_PROCESS
indole-containing compound biosynthetic process
Exact source: GO:0042435
